# CW-2 (part 1 of 3)

Organism: Homo sapiens
Source: Harmonizome dataset COSMIC Cell Line Gene Mutation Profiles
Set type: cell line
Association: gene-cell line associations by mutation of gene in cell line
Measurement: gene mutation by data aggregation

A immortal human colon-derived cell line cell that has the characteristics: Colon carcinoma. CEA-positive, nude mouse-transplantable. (Cell Line Ontology, CLO_0050626)

Genes (6974):
FUBP1, CNTFR, NRIP1, SVEP1, EMILIN1, SLC10A1, DNAH17, HEXIM1, MAGEA10, EP400, SERPINE1, ITIH3, MYEF2, BORCS5, FGF13, SENP2, PPP1R26, KDM8, MCM9, ZBED4, GARIN4, DHX57, MAGEB16, PHF23, SPIN3,
SETBP1, RHBDF2, MOB3A, MMUT, DNAJB11, RPS24, MAST2, PSME4, NACAD, ACSS3, PLEKHF1, PKD2L2, ABCF1, ANO10, ORC1, FAU, PITRM1, MUC5AC, NDUFV3, OR2L2, ST6GALNAC3, DIS3L, ZFP69B, DENND4A, DPP4,
NRP1, NDC80, KDM6B, ROBO2, SORT1, MCPH1, FGR, CLEC3A, SIGLEC9, SCN1B, SNED1, VTA1, HIP1R, ZNF385B, IL17F, CD99L2, CDCA7, TRH, TTC21A, NBPF3, FGF21, DPH5, DNER, PIWIL1, HS3ST3B1,
SCG3, HTR1D, P3H3, POLRMT, GABRE, OPRM1, PRPF40B, SEZ6L, CROT, CARMIL1, SNCAIP, APBB1, BLNK, WASF1, FOXD4, ELOA, PLA2G3, PEG10, TBCE, RTCA, GLIPR1, HSF2, OSBP2, HOXB3, ZNF98,
HAL, NAA50, WTAP, GPR179, JADE1, CASC3, OR5AR1, RTL1, ACOT8, CTNNAL1, ERC1, GEMIN5, NCKAP5, ALPK3, DNAH2, TAP1, ABHD12B, EYA2, CTSC, NUP43, PSMA3, TOX4, RWDD2A, TBC1D10C, PF4,
LEF1, P2RY14, SPTLC1, CRTC1, HGFAC, SGCZ, RNF128, WDR55, KIAA1210, INSC, OR2T3, PYGL, OR2S2, ZNF100, USP26, ROCK1, SLC45A4, KLHDC9, MTIF2, RBMS3, PCDHGA9, NAALADL2, SMC1A, NT5DC1, COL28A1,
SGO2, CHD1, TSPAN18, OR51E2, L1CAM, VSIG8, ZNF236, FRMD4B, KLF9, DNAH7, BEND3, UTP15, SYNGAP1, ABHD17C, CYP2C8, SLC45A1, B3GLCT, RAB3GAP2, VASP, AGAP5, HECTD1, SOX13, CR1L, SHANK2, CWC27,
TTC19, PLPPR1, WASHC5, ADGRB3, LAMP1, PCDHGA10, GAS2L2, CRELD1, KHDRBS3, TRIM59, PGAP2, BMP1, MAP3K13, SCAF11, MTX3, PROX1, LRRN4, SPATA16, SLC7A4, RGS20, CACNA1S, MTF1, PTPN14, NPBWR1, KIF1A,
ANGPTL4, RETREG1, CENPB, ZNF675, ZDBF2, MMRN1, PRL, CLCNKB, LIPH, ZBTB5, ZFTRAF1, ADAMTS16, FRMPD1, IRAG2, DHRS3, DSE, FSTL4, FANCG, SLC47A1, ATP1B3, TMEM95, RANBP10, MUS81, SALL1, TRIP12,
CYP2A7P1, ZNF235, OR4N4, CNGA3, OR5H15, SDF2, SEH1L, MEPCE, MYOZ1, GUCY1A2, RNASE11, MMADHC, HTATSF1, ZNF140, SMC5, GAN, RSAD1, ARHGEF7, MPDZ, GOT1, CBLB, SPON1, FOLR1, USP33, PAK3,
SSBP2, TRHR, WFDC3, ADGRF4, LMNB1, ATP2B2, ST8SIA1, TRPV2, EME1, PSMC2, POLR1F, WIPF1, SCN11A, CUTA, ZNF2, ADGRF3, TXLNA, CARMIL3, KCTD19, FSCB, EPPK1, RSRC1, SCNN1A, ADAD2, ACTB,
PKP3, SLC39A13, TENM1, WDR87, CHD9, WDR53, ZC3H18, LONRF3, JAK3, FRMPD4, ZNF155, WDR72, IFNA6, TTK, MATR3, ABCC10, ANK3, LRRC57, SRPK3, ZBTB7A, LARGE2, ZNF211, ALDH1B1, KRTAP4-4, ZNF496,
WSB1, PTCD3, AQP1, H2AC7, PITPNM3, BAG2, OBSCN, RAB35, MFGE8, HOXD3, PCDHB10, ZFPM2, NFE2, CDC73, PRDM1, OR1M1, MRTFB, BEST2, TOP2B, AHR, SHISA6, RNFT2, VASN, CD1E, GALNT6,
ANKRD13B, ARHGAP36, CHMP7, ZNF81, HNRNPH2, UTP14A, GRIK4, CCDC102B, PNMA1, MAST3, PCDHGA1, ITPKC, PKDCC, CLEC4A, EGR3, TUBB6, DECR2, ICAM1, MEX3C, MED13L, HUNK, FBLIM1, PGBD5, PKP1, TRAPPC2L,
SPRY2, SPAG16, EVC2, ZFP37, ZSCAN5A, GLIS2, PLK4, FNDC7, TAOK2, ASPM, H4C7, ACAP2, HPD, ZNF558, BBX, FOXO4, HS6ST3, CPPED1, SYNPO2, SFXN3, PHF12, SEC24B, ZFHX4, MYO1C, PHKB,
RSAD2, MPO, MKRN3, MAPK7, GDF7, TEX10, WT1-AS, MYO9B, BICRA, GPR149, SOX11, COL3A1, OLIG3, ARHGEF6, KLHL31, CCDC140, ANKAR, SCN1A, ATP6V1B2, PDCD1, NEFM, RNF10, DDX39B, DCC, KANK4,
SCRT1, TSGA10IP, PRPF39, STK32B, KIF13A, MSH3, ATP7B, UBE4A, TEX264, HEATR1, IFRD2, POC5, TNPO1, SCLT1, CTC1, AGBL4, ADAM15, DKK3, ERAS, PLCG2, RUFY3, ZNF557, SERPINB2, PDZD7, RNF157,
CNBP, GRHL2, OMA1, INPP4B, RPS11, UBE2SP2, OR14I1, RTL8C, APOA1, TOPORS, CDCA8, KLF7, ZC3H12A, ZNF621, PXDNL, MAGED1, ALS2CL, SLC23A2, PHC1P1, YLPM1, IKZF3, ZNF620, VMA12, RARA, AKAP10,
ENDOD1, TRAPPC10, CORIN, CDO1, TBC1D12, MEGF11, UBE3A, ZC4H2, OPTN, ITSN1, NXPE1, DMRTA1, OR1L3, PSMD12, PIF1, PPP1R12A, TAPT1, MYLK3, OAS2, PI4KB, MED13, RABGAP1L, ASIC3, LPAR5, RET,
TTBK1, OR4D2, SLC9A4, ZNF776, DLGAP2, PPEF1, MTREX, CENPI, NRN1L, GARIN6, RBM22, MFAP5, ZNF37A, PAM, KDR, CD36, MEA1, DUSP4, CLCN2, IMMT, ARMCX1, UGGT1, RFPL4A, SYF2, FEM1B,
NAP1L3, SLC7A7, TRHDE, TPP2, SMARCC1, JMJD7-PLA2G4B, CMKLR1, BCL9, TRAF7, PLAG1, PDE8A, CDK8, CHST9, CKMT2, ABCF2, ADAMTS5, SLC8A2, BATF, VPS37B, TMEM82, PHKA2, EFCAB7, AP1M1, RFLNB, YEATS2,
COL4A1, SEZ6L2, KRTAP13-3, MGAT4C, RPGRIP1, NDRG3, MYH2, SUOX, BAHD1, MACROD2, OTUD7B, BUB3, TUBE1, SNX9, SLC25A38, SLC17A3, AGO1, TRIM39, NUMA1, PARD3B, GPX2, TTC13, ADNP2, DUSP10, TAF4,
HIRA, TSHZ1, ATP8A2, MEAK7, ATP2B3, MAGEA4, VWA5A, MYH6, POTEJ, BLTP3B, WDR6, SSX2IP, EMD, TTYH1, RNF123, ZP1, BICD1, GOLGA1, JAKMIP3, ZNF831, EGLN1, PTPRA, POTEH, RECQL5, ZNF628,
WDR70, ATRNL1, SNRPN, CEACAM18, PEAR1, ATP7A, SYVN1, PTEN, TADA3, SLC23A3, AKNA, HOXA7, ADRM1, GLUD2, RPRD2, EGF, AIMP2, STX6, CTCF, MYO1D, MYH11, GNAT3, SCN4A, GPATCH8, LRRC69,
SRSF11, CKB, SVIL, LAMC3, DIDO1, PADI1, MCEE, ALG3, FOXA2, SPANXN3, AZIN1, ZNF215, CATSPERB, MMP27, AVPR2, UBA6, SCIN, CGB7, KIF14, IPO5, PREB, RRP1B, MYOM2, TRDMT1, MYSM1,
NR4A2, KRTAP4-8, LY6G5C, GOLGA6L10, CYLC1, NOL9, PSMB10, ANKRD33, ACSL6, KLHL4, FHL3, LRIT1, HSPA6, ZFP41, ATP6V1C1, COG3, RALBP1, ATP6AP1, ZNF800, SCN10A, SLC35F5, SPTBN2, ATP5MK, CDHR5, ZNF417,
EFTUD2, CTNND2, FXR1, SDF4, TIFA, OR2A14, ANKRD36C, CASD1, PCDHGB6, ZKSCAN8, KLK10, ANKLE2, SPEF2, OR13C9, GLYATL3, IDH3G, ARHGAP22, CTAGE1, TTC6, NPAS3, CRLF3, PSG8, USP28, SH2B1, KIT,
HP1BP3, H2AC6, ARHGEF37, TTLL8, NAA20, AASS, PCDHGA4, TAS2R60, CBX8, TMEM132E, EDEM1, ZNF8, ADRA1B, GAB2, GPHRA, CER1, NFASC, MTHFSD, ZNF182, ALX3, SEC14L6, POLH, KRTAP9-6, PLSCR3, FBXW10,
ZMYND11, POTEI, SNX7, PDE7A, PRKCZ, GALNTL6, KMT2E, FMNL1, NDST1, CNGA4, LAMA1, ZNF569, AIFM1, SLC13A3, COCH, OR7E24, FNDC1, SMARCA2, PLCD3, ZDHHC5, OR1J2, CST4, THNSL1, CLTC, RHOT2,
KIAA1958, GUCY2F, CYP1B1, SEPHS2, COL9A2, MMACHC, GRPEL1, APPL2, IFIH1, CLTCL1, A2M, ZNF486, FGD5, PDCD10, APAF1, SLC26A9, PTGS2, PICALM, LONP2, GJB7, CEP112, TENM2, TGM6, SCNN1G, HTN3,
TSPOAP1, SLC27A6, RNF139, CARD8, GSX1, FANCF, INPP4A, PLK2, DCAF15, BCAR1, ADAMTSL1, SHC2, MYO7A, CALD1, RFC2, PNPLA4, MMP17, ZNF786, SNX21, ACSM4, ITGB1BP2, UBR3, P2RY4, SCUBE1, BCAS1,
TEX15, HENMT1, OAS3, H2AC25, ZNF791, NADK2, LPAR1, L3MBTL2, ZKSCAN2, ZC3H7A, SHBG, RNPEPL1, CPS1, OR5P3, MON2, ARHGAP21, TEKTL1, SIK2, ABCG5, NLGN4X, DLG2, WFS1, OR2T11, GRSF1, LPP,
SLC35G1, FCER1A, DSEL, TMOD2, HSD17B3, CDC25C, OTOF, MYOF, TRIP13, ANKS1A, LRRK2, EP300, GMPR, GOLGA8A, HSPA4, NCOR1, CCT7, KIF21B, TGFBR2, OR7E5P, TCEAL6, COL11A2, YBX1, POU6F2, MSLN,
ZBTB7B, SLC5A9, OR51L1, GALNT5, XIRP2, VWA3A, PTPRO, BMS1, KRTAP5-11, CHD5, KRTAP1-3, ADGRB1, ADGRA1, CCNC, MGAT2, DGKI, PTOV1, ILF2, NR2F2, STIM2, PLK3, SPIRE1, VPS50, PDGFA, RREB1,
HLA-DQA2, ZNF649, ARMC5, FARP1, WDR36, CDR1, SPAST, ACBD4, RPGRIP1L, SLC1A6, PTCH1, KRT19, NET1, UHRF1, ZNF611, TMEM17, TNNT3, ADAM21, UBE3D, TTPAL, LRAT, PC, ATP9B, SLC30A3, MAP3K19,
SIX3, ETNPPL, GRM8, ZNF354B, EIF3A, AUTS2, GBA1LP, EDEM2, VEGFD, LRRC4, POLG, TMEM131, MICALL2, IFI44L, USP4, ZNF701, LTBP2, MGAT5B, CMTM1, TRPS1, FBXL7, TOGARAM1, PRRC2B, COLEC10, DRC9,
SPATA31F1, ITGA8, MROH7, ZXDB, NMT2, MACF1, ABCC2, EVX1, HEATR4, WDR91, GAB1, SIGLEC16, CLN5, BCS1L, SIPA1L3, SDC3, CSN1S1, ZNF782, TPD52L1, ATP8B3, ERMAP, MRPL28, ACSBG1, MIER3, LMTK2,
UPP1, CFAP44, ABR, FXYD2, RPS6KB1, SYNPO2L, CYP2F1, SCN3A, FOSL2, POLB, BCOR, BMP2KL, LIPG, SEMA4C, SLMAP, LMAN1, BAG6, GPRC5B, SPG7, CENPQ, PTPRC, PUM3, MORN1, FBLN5, MB21D2,
FAM9B, GRM2, MAML1, AGXT2, NAMPT, DRC3, WSCD1, TMTC3, CYP26A1, AFDN, BEST3, FAM111A, GSDMA, JAM3, RPAP1, ATRIP, SNX18, TUSC3, TUBB, AGTPBP1, GTF2IRD1, LCA5L, NAXE, JMY, POM121,
TAS2R31, TFDP1, ALG13, SYNE1, CTSS, ZNF555, GSE1, MFSD1, BAX, NGDN, IFI44, STX5, ATR, CLIC2, UMODL1, L3MBTL3, ZNF669, TENM4, IFT43, VWA8, MIA2, MRPL19, ZNF135, PODN, ADAM28,
KAT6A, LINGO4, CAMK2A, DSCAM, ANKLE1, PPOX, ZNF384, AKR1D1, PRRT2, APEX1, PLRG1, PCSK6, SUMF1, SATB1, PPP1R16B, HSPA5, TTC27, OGT, RUBCNL, SPINK8, DAND5, ZNF318, NLRC3, ACSS2, VMP1,
MUC16, ARL13B, PNPLA5, TBC1D10B, KIAA1328, SREBF2, HK2, STEAP3, OR52M1, HLA-G, PRRX1, GPKOW, HAPLN4, SLC12A6, STARD9, USP13, DNAH12, PLXNA3, HELZ, PTPRU, STK36, AHDC1, TNFRSF11A, SLC41A2, CALN1,
GLB1L3, GRIN2A, S100Z, LARS1, CYP11B1, CIC, HBS1L, PPARGC1A, TMX4, MTRF1L, CAMTA2, NDST3, PFKFB3, TUBGCP6, COL7A1, CFHR1, KMT2A, ZFPM1, MCM3AP, WIPF3, NASP, TADA2A, ZHX2, ODAD4, MOCS3,
PDGFC, PDE2A, CATSPER3, EIF3E, UBE4B, ARID1A, UNC79, TMEM70, TNS1, EPHA7, CADM3, MLH3, IGSF23, RBM41, CDC40, RBMS2, SH2D3C, GNPDA1, MORC1, PEX10, GRIN3A, SPAG9, SNX3, DBH, EP400P1,
ZNF678, KLHL13, SLC15A4, ZNF543, ACOX3, G2E3, PTF1A, ROS1, CDK14, CYBRD1, OR52L1, TTC9C, GRB7, LAMA3, ZMYM2, PPFIA2, CPAMD8, ANGPTL5, LPIN3, OR4K14, PLEKHM1, RAD17, ADAT1, BAAT, ENPEP,
EPHB1, P3H2, PON3, PAPOLA, HYAL2, APP, FIG4, TAC3, PRC1, DTX4, ADCYAP1, VEZF1, RBM12, SNX2, CD1B, PLPP7, CEACAM16, CX3CL1, SLC14A2, GNPDA2, INSR, CACNA1A, TIGIT, COL20A1, HCN4,
DIP2B, ATP6V0D2, ADAMTS1, RAPH1, LRRC37A2, GCK, MED14, TRMT6, TNS3, SORCS3, HNRNPF, DOCK11, FLRT1, CARD11, TCTN1, RXRA, TTC14, SEMA3B, RNF213, TAS1R1, NUP155, ZNF490, POU5F2, GCLM, KRT6B,
ZMIZ2, OR4D11, NF1, ZBTB16, COL25A1, ZSWIM8, ZNF568, OLAH, CAST, HAS1, DCLK3, PRODH, CENPL, ERCC2, CDK12, TRIM28, BIRC5, GALNT13, KAT2A, RPL9, POMT1, SART3, TESMIN, PHF24, SLITRK6,
TFPI2, KDM3A, GJD2, PCDHB6, CFL1, CYLC2, OR6C3, SIGLEC15, ANKRD18A, KIF17, NFE2L2, AP1G2, HS3ST1, OTUD3, KRTAP5-6, PCDHA11, WDFY1, ERCC6L2, MMP14, MGST1, ASPNAT, PLEKHA5, ETV1, ARAP3, NAALAD2,
PTPRB, MID1IP1, USP7, USP25, PTPRT, FOXC2, PHYKPL, LAMA4, GTPBP8, ANKRD55, EDNRA, ITPRIPL1, CLDN1, SERPIND1, ADH6, GRHL3, GP6, SPTA1, ZKSCAN1, SIX5, SENP5, SWT1, RNF44, DDX54, DLGAP4,
FDFT1, MIPOL1, CBLN4, RBBP8, TMEM255B, ZNF185, MTMR10, DENND4C, MTCL1, OR10Q1, TSPAN3, TMEM150C, FLNC, PRDM16, LTBP3, NCAM1, SDC1, ERV3-1, ITGBL1, CABP4, SDK1, FLG, ZNF814, SNX25, POU3F3,
FGFR1, ACOT11, DNAH5, RCC1L, SCG2, KIR3DL1, OR5K2, CASK, SLC9C1, RAD1, SULT2B1, SCYL1, BTN3A1, VSTM4, DGAT2L6, CCDC88A, DHRS4, PRSS12, NHSL2, MED10, NAA16, RELN, NSD1, MFAP1, TSR1,
ABCA8, ACSF2, RGS7, SLC1A1, SLC7A1, GGA1, ARSD, PARL, MBD5, SERPINB13, LAP3, MPPED2, ALPP, ATP10D, LRFN1, PCSK7, ADCY1, ZFYVE19, SCTR, BEX1, ADAM2, NCOA1, WDR31, CCNG2, RASGRP1,
OR9K2, TFG, TRIOBP, CAMK2B, SLC2A1, FHIP1B, ZCCHC14, MYCN, NOTCH2NLA, DBT, SLC37A2, FFAR2, NBEAL2, KRT73, ZNF132, PTPN23, ADAMTSL2, CNOT12, CNTROB, FGF19, ACKR5, AXL, IFT46, VPS53, EPB41L3,
MED18, ZNF607, GNAI1, ABCB1, TDRD12, GFRA3, GDPD5, DCHS2, FRMD7, KCNJ11, SSX5, POFUT4, EIPR1, AXIN1, SEC61A1, ACACA, IL17RB, FPR3, KCNA2, ASNSD1, BTBD1, EEIG1, SETD3, SF3B1, SLC15A5,
BBS9, ALDOC, TTC39A, RYR3, MYO3B, MYO1E, ZIM2, POTEF, CYP4F22, CCAR2, ZSCAN9, ZWILCH, BDH1, PCDHG@, FBXO39, SELP, PLXDC1, ZNF562, NKX2-1, ZNF862, SNAPC4, COL16A1, HCFC2, SLC22A24, ATXN10,
DGKD, ATE1, RPS6KA6, RELT, TMEM14C, GAGE2B, PACRGL, SPART, STS, CHAF1A, XRN2, SRGAP1, KIFBP, VWA5B2, CENPT, ARPC1B, CALB1, LIX1L, CASKIN2, CCDC89, WDR62, AIMP1, CHRM3, OR4N2, LPAR3,
GRXCR2, RGS9BP, PRKCSH, HIVEP3, GUCY1B1, SERPINH1, ING1, TLL2, SEMA4A, NDNF, CYB5R3, L3MBTL4, VSIG10, AKR1A1, SAA4, DDX27, WDFY3, ZNF84, SYNCRIP, TAB2, ZBBX, TKTL2, ADAM17, NCKIPSD, RNF148,
CILP, FBXL18, PPFIBP1, FETUB, HDGF, OR13C5, ISLR2, DPF2, KLHL14, MYH13, HTT, PRPF6, PRMT9, NDUFAB1, CLVS2, NEDD4, TPM1, CCBE1, PLEKHG4, TBC1D4, IGSF3, FAP, OLFML2A, PPP2R1B, EML2,
CDH13, FGFRL1, PTGR2, UBXN7, PER3, ZAR1, TIAM1, SMN1, PHLPP2, OLFML2B, CALML5, OR11H1, ARHGAP30, PLEK, USP34, KIFAP3, PUS10, GPR156, SDK2, ALMS1, NCAPG, MAGEC3, TRIM24, PXN, TMIGD2,
GRB14, ZIC1, EPS15, RCBTB1, GPAA1, AHCYL1, PLPP5, PPP2R2C, SLC22A2, MSN, GIMAP4, OR14C36, OSBPL8, SEMA3E, SHPRH, XYLT1, BTBD8, TGFB2, TPCN1, IL13RA1, HRNR, MAGIX, PPIC, MDGA2, CLIP2,
AFG2B, DES, PLCL2, ATP2B1, SNX22, SCAF8, TMEM43, DCT, ABT1, GPR82, MESD, AFG2A, ARK2C, DOCK5, MAGEC2, SIGLEC8, ZFAND3, CCNB3, OLFM1, SYAP1, MIP, PAF1, CCDC43, SYCP1, CES1,
STIP1, LDHC, ZNFX1, FLYWCH1, SLC16A1, OR51A4, DUSP16, ABCC9, CRB1, B3GNT4, NUF2, ZNF516, PPP2R5D, OVCH2, LAGE3, TRIML2, ADAM22, MC4R, HYOU1, AGXT, RBM10, ONECUT1, NFIC, SLC22A16, SYT12,
ZBTB46, ESCO2, SHMT1, PPIL2, ANK1, FKBP10, NUP93, MTG1, GTF3C1, CHRM1, RPS28, CRYBA1, DLL1, MAGEA12, UNK, LRP10, IRAK3, FAM178B, GANC, BCAR3, SLC30A6, E2F2, BCL6B, SLAIN2, KRAS,
CUL4B, CNTN2, CCNA1, MCM5, AGAP2, CEP83, AMER2, AURKB, COL1A2, GDF5, SYNJ1, FRG2C, HTR3B, DRC4, CLASRP, PSPC1, GDI1, ZNF345, PPP1CB, USP51, RNF144A, RTEL1, FBXO3, SIMC1, CDC42BPG,
ACY1, TRPC4AP, ACVR2B, PTAFR, ECM2, TRIM22, DST, TRPC7, FOXN2, LNX2, SLFN11, ZNF224, PTPN9, DNAI4, PIK3R5, BICD2, PTGES3L, INTS2, DNTTIP2, WDFY4, CLPTM1L, GPD1L, SGMS2, PDZD9, SSNA1,
CSTL1, GJA9, TESK1, SORCS1, LY96, ATF7IP, PCDHGC5, ALOX15, VASH2, CECR2, PDE6C, ARHGEF19, TGM7, FAM20B, ZFHX3, AP4E1, TM9SF2, WDR4, PIMREG, BRD3, GTF2A1, PARP14, CCDC150, RNF169, MYO5C,
TSHZ2, TRAT1, POFUT2, FAM47C, GTF2H4, FCAMR, PCDHA5, ARHGEF1, LY9, BCL11B, TBC1D9B, MAPRE2, KLB, BNC1, ANGEL1, PGLYRP2, RNF145, LRRC55, MST1, ELK3, TPT1, VWA5B1, OSBPL2, FAF2, MMS19,
LILRA5, TAS1R2, DICER1, HERC1, ZNF418, TCHHL1, SPRED3, RNLS, HDAC3, JPH1, POMGNT1, GSTM4, KLF10, ZNF507, DAAM2, PIAS3, PDYN, GNA15, HHLA1, ZNF683, SLC4A8, MAN2C1, CCDC69, DHX37, LRRC23,
SLX4, CXCR5, TPR, WDR7, SLC30A8, NETO1, SLFN12, CDCA3, COL4A2, SMPD1, ODF2, TET3, CDCA5, BNIP1, FUS, HPCA, USP8, IL31RA, OR2A7, KCNN1, CHFR, LMO7, XXYLT1, PELI1, NT5DC2,
SPNS1, SGPL1, MAPK1, IL12RB2, ELF2, TRMT1, CIAO3, INPP5D, DNAH9, LRRC59, ELF3, MLC1, MDFIC, RB1CC1, UTP11, TMEM64, MIOX, CDH23, CDC45, GARIN3, GABRA1, LUZP1, WDR45, RUFY2, ZNF280C,
FLNA, GZMH, IL17RC, DDX56, IMPA2, SLC8A1, CR1, DCBLD1, FHIP2A, ITPR2, ZDHHC8, SMPD4, SUGT1, LCTL, PAPSS1, REV3L, DISP3, FRY, SPHKAP, GTF2E1, GABPA, TXLNB, LRRK1, MIX23, BRSK1,
DMXL1, SLC12A7, EXT2, DHFR, HGS, POLD1, MIEF1, ZBTB21, DROSHA, MTMR6, H3C1, GBA1, MTPAP, FCGR2B, JAGN1, AEBP1, RNASE3, RGPD4, YARS2, TMEM41B, H2AC11, PLXNA4, PKN2, SLAMF7, TSPYL5,
CTBP2, COL5A3, FASTKD4, PLD2, PLCG1, AGAP1, ZKSCAN5, OR4M2, GCN1, LRRC38, B9D2, ZNF280A, SBK1, SYTL4, ZC3H7B, OSR2, SLC32A1, CAPN2, PLB1, CWC22, ATXN7, DNAI7, ITGA6, CDK13, YTHDC2,
CC2D1A, LCT, MTARC2, FBF1, PTGDR, MAP3K3, CABIN1, CACNA1B, PHF20, ZNF778, TAPBPL, PCGF1, SNUPN, LMOD1, QRSL1, PPAN-P2RY11, UBXN6, AADACL4, BPNT1, DHRS7B, FOXN4, DLAT, TMC7, ADCY9, NEK2,
ZNF527, UXS1, SLC35B4, LLGL1, CHD1L, PGBD1, GPR63, STX16, ARHGAP26, MSANTD4, OMD, GTF3C3, OLFM4, RECQL, ECM1, UBR5, CEACAM5, KCNN3, HTR1B, ARHGEF38, SLC35A5, DNAH1, FADS1, MATN2, CAPZA1,
CLVS1, CHRNE, NUP50, TXNDC16, GLIS3, SLC16A4, TRIM25, KLF8, RPGR, PBRM1, MIDN, PPP1R9A, EFCAB3, KCND3, LAIR1, GOLGA8F, TECPR2, TRAF3IP3, CLEC4D, MSANTD3, DGKZ, CTNNB1, CRIPAK, POF1B, SLC2A4RG,
VOPP1, PRKDC, ZFP64, STPG1, EEA1, RAB6C, OR10A2, OR2B11, SIK1, CEP76, LRRN2, NEB, CHSY1, ZNF426, VDR, SURF4, OXCT2, ZMYND8, WDR74, PKD1L2, NPHP4, PCDHA4, GCKR, ADAMTSL4, CEP63,
MMRN2, ZNF630, PPP1R3B, ESCO1, PIGZ, RBMXL3, CACNB2, SMCHD1, UTP6, RAPGEF4, TRPV1, ZCCHC3, ANKRD12, SLIT3, DDHD1, EHD1, SGCG, UBE2R2, PPP2R2D, PPP4R3A, HLA-C, TMEM88, ZFP69, CANT1, RANBP6,
ZNF524, GRM7, S100A1, SECTM1, CPAP, SLC22A11, IFFO2, TIMP4, JCAD, GPRASP2, HEATR3, PIK3CB, MUC6, ADAD1, CFP, PM20D1, ANO3, TF, NLRP9, THOC1, TSPYL1, KMT2D, CRAMP1, HMGB3, MRC2,
ANKRD50, TOM1, SRRM2, MED12L, SYT7, AFF1, TMC1, ASCC3, SLC22A9, LCE2A, INF2, PDCD4, EXOC8, CHIC1, RNF14, SDHA, KNTC1, PRKAA1, ACOX2, AMFR, KDM6A, BMP15, SULT4A1, ADGRL4, EML6,
NUP58, EML1, MROH2B, TAS2R50, SPECC1L, SLC39A7, KCTD1, GSN, ZNF610, CCDC110, TTLL10, ALAD, ATG9A, XPO6, TOR1AIP1, ZNF737, DNAH6, FOXM1, SSPN, WDR37, AAGAB, PPFIA4, DOCK4, OCEL1, ZCCHC4,
LCE2D, CLASP2, CCDC63, ZNF358, CAPZB, CSNK1A1L, COL6A6, IFNA16, B2M, MAN2B2, NTMT1, PCDHB2, UBE2J2, SCARA5, VWDE, RTTN, NAT2, NFIL3, FAM161A, TMCO4, CACNA1I, OR6C75, HORMAD1, CTDSPL, ZNF736,
GOLGA4, ARSG, COQ8A, DEK, C2CD2, AKR7A3, NMUR1, CNOT3, CYYR1, NUTM2G, CILK1, ZNF300, CUL2, SMG1, EZR, DOT1L, KIAA1549, SLC6A3, TP53BP1, SEC24D, AFG3L2, TMEM205, TMEM108, GAL3ST4, TRIM7,
TSPYL6, PARD6G, ADSS2, DMPK, ZFYVE1, LRRC28, DCHS1, ELMO2, SIRPB1, ZRANB1, IFT80, PROKR2, SIRPG, PHIP, WNK1, SPACA3, BEX3, EPHB2, ZNF512B, ZNF585B, DDX17, ZNF724, UHRF2, KLHL36, HK3,
CCDC83, UBXN2B, PARP6, RNF166, LCN8, ZNF106, DNAJC21, HASPIN, PACS1, TMTC4, ALKBH4, DEPDC5, PCK1, UTP25, ENDOU, CCSER2, FXYD3, CDK9, NPR3, LTN1, TTC38, NBPF20, CACNG3, SLC7A11, TTC7B,
ATG14, TRIP4, CCR2, FKBP2, RAPGEF1, TTBK2, XYLB, PPM1F, ZNF512, RDX, DSCC1, PSMD2, HLA-DMB, FBXO21, CHAD, RIF1, INTS6L, PCLO, PHLDB3, RBFA, POLR3E, MYO3A, LRFN3, CLUH, KIF26B,
COL8A2, CUL5, PBX1, EPHA10, SLC7A6, FAM90A1, PDIA6, OAT, PRSS1, PRDM15, GBE1, CDYL2, MYH9, SLIT1, WNT2, TM2D3, OLFM2, KAT6B, UROC1, SERINC5, BDP1, TMEM184C, HELZ2, IRAK1, PCDHGB3,
TEK, N4BP2, DHTKD1, LRRC8C, CDAN1, ZNF790, SLC12A1, CUL3, MYO9A, KRTAP15-1, LENG8, ATG2B, NOTCH1, OR1E1, NKAIN4, AURKC, PDHB, TP73, CLN3, GJA5, IFIT1B, HDHD5, CPSF2, EBF4, ARID3B,
ZUP1, RPL6, TCF12, LTV1, DSP, HOMER2, FBRS, RNF31, PHF1, TRDN, EID3, SPP2, CDH12, TMEM79, HS3ST6, ARHGAP24, SLC23A1, FAN1, RASEF, DLX6, MRAP, WAPL, WBP4, C8B, CHEK2,
PAX2, PAX7, MFN1, NKG7, CLUL1, PDGFRB, ANKFY1, SAC3D1, KRTAP16-1, TRAPPC9, CUEDC2, MYH15, EDIL3, ZSWIM2, SUCLG2, TMEM214, MRPL37, LZTS2, LRP1B, ALOX12, ADO, BSN, PLEKHS1, CD58, COL6A3,
PANX1, MMAA, ZNF425, NPAT, DNA2, RBM27, METTL16, RFC1, DAPK3, HAS3, LRRC8D, SYT1, ZNF479, TLE1, TCEA2, FASTKD5, H1-1, NR3C2, STAG3, USP31, HAUS5, MAP6, MAP4K5, CAVIN4, FOLH1,
GRIK3, SYNM, KRT33A, ZNF234, NRP2, LEPR, TEKT4, IARS2, TMEM63B, GNL3L, EDC4, SLC10A5, FAM20A, GALNT9, AP4S1, CT47B1, OR52E4, ANKRD26, RDH16, SLC39A6, RAD51D, BET1L, SSRP1, ZNF816, SCARF1,
SELENON, SPATA6, H4C12, AMPH, USP24, DISC1, SMARCC2, RELB, GOLGA6C, PRDX1, ENTPD3, CNTNAP2, GON4L, ANKFN1, TRPC4, DMGDH, HCFC1R1, CA5BP1, FABP6, CDH5, PPP6R1, CEBPZ, FAM120C, PIGN, SLC26A6
